PMC9538974-JCB 202111137 TableS3.xlsx-AD16 EX527 Up Genes GO BP-Unnamed 122
Homo sapiens, Enrichr library Rummagene signatures

Study: PMC9538974
Set type: gene sets mined from supplementary tables of open-access papers
Resource: https://rummagene.com/

Labelled up (19):
A4GALT, ABR, ANKRD27, ARHGAP24, CDK5RAP2, DACT1, LPIN2, MAP3K6, MEF2A, MET, NNAT, SASH1, SLC12A8, SLC6A9, SREBF1, TIPE3, TRAK2, TTC17, UTRN
